Gene list: GOCC_P_BODY
Species: Mus musculus
Database: MSigDB 2026.2.Mm, GO cellular component
Description: P-body
Exact source: GO:0000932

Members (92):
Carhsp1, Dcp1b, Psma4, Aicda, Cnot7, Psmc3, Ptbp1, Samd4b, Wtip, Hax1, Igf2bp2, Btbd1, Ythdf3, Lsm6, Ajuba, Noct, Syne1, Caprin1, Upf1, Pan2, Sqstm1, Psma6, Ythdf2, Fam184a, Pan3,
Isg20, Rbpms, Tnrc6a, Ago1, Mex3a, Lsm3, Nbdy, Patl1, Ago2, Top1, Mir23a, Rc3h1, Cpeb1, Ythdf1, Igf2bp3, Ago4, Nanos2, Lin28a, Tnrc6c, Elavl1, Zc3h12a, Cnot8, Mex3b, Garre1, Edc4,
Kif5a, C9orf72, Rc3h2, Zfp36, Igf2bp1, Mov10, Ybx1, Edc3, Zc3h12d, Lsm4, Ago3, Psmc2, Xrn1, Lsm1, Psma2, Pum1, Lsm14a, Trim30a, Trim21, Patl2, Pnrc2, Limd1, Apobec3, Cnot9, Csde1,
Zfp36l1, Nanos3, Eif4e2, Eif4e, Shfl, Ddx6, Tnrc6b, Cnot3, Dis3l2, Cnot1, Dcp2, Samd4, Dcp1a, Dcps, Trim71, Cnot2, Eif4enif1
